cholesterol transport
Canis lupus familiaris, Gene Ontology annotations

The directed movement of cholesterol, cholest-5-en-3-beta-ol, into, out of or within a cell, or between cells, by means of some agent such as a transporter or pore.

Identifier: GO:0030301
Parent terms: is a sterol transport
Child terms with annotated genes: cholesterol transport involved in cholesterol storage (1); intracellular cholesterol transport (22); cholesterol efflux (22); reverse cholesterol transport (7); cholesterol import (5)
Aspect: biological process
Evidence codes: IBA biological aspect of ancestor; IEA electronic annotation; ISS sequence or structural similarity

Genes annotated directly (1):
- NPC2 (NPC intracellular cholesterol transporter 2): involved in, ISS

Genes annotated directly: involved in, IEA (5):
- CD36 (CD36 molecule)
- MSR1 (macrophage scavenger receptor 1)
- NPC1 (NPC intracellular cholesterol transporter 1)
- NPC1L1 (NPC1 like intracellular cholesterol transporter 1)
- VAPB (VAMP associated protein B and C)

Genes annotated directly: involved in, IBA; IEA (4):
- APOA2 (apolipoprotein A2)
- APOB (apolipoprotein B)
- STARD3 (StAR related lipid transfer domain containing 3)
- STARD3NL (STARD3 N-terminal like)

Further genes annotated to more specific terms (38):
A0A8I3PDV0, ABCA1, ABCA5, ABCA7, ABCG1, ABCG4, ABCG5, ABCG8, APOA1, APOA4, APOA5, APOC2, APOE, APOM, ARL8B, DCTN1, GRAMD1C, LDLRAP1, LIPG, LOC119876012, OSBP, OSBPL1A, PIP4K2A, RELCH, RILP,
SCARB1, SOAT1, SOAT2, STAR, STARD4, STARD5, STX12, TPCN2, TSPO2, VPS4A, VPS51, VPS53, VPS54
